Organism: Homo sapiens
Source: Human Phenotype Ontology gene annotations

Genes with this phenotype in their diseases (26):
- AFF4 (ALF transcription elongation factor 4): Cognitive impairment-coarse facies-heart defects-obesity-pulmonary involvement-short stature-skeletal dysplasia syndrome (ORPHA:444077, occasional)
- B3GALT6 (beta-1,3-galactosyltransferase 6): spondyloepimetaphyseal dysplasia with joint laxity, type 1, with or without fractures (OMIM:271640)
- BICRA (BRD4 interacting chromatin remodeling complex associated protein): Coffin-Siris syndrome 12 (OMIM:619325, 1/12)
- CTCF (CCCTC-binding factor): CTCF-related neurodevelopmental disorder (OMIM:615502, 1/46)
- DDR2 (discoidin domain receptor tyrosine kinase 2): spondyloepimetaphyseal dysplasia-short limb-abnormal calcification syndrome (OMIM:271665)
- DHCR7 (7-dehydrocholesterol reductase): Smith-Lemli-Opitz syndrome (OMIM:270400)
- DOT1L (DOT1 like histone lysine methyltransferase): Nil-Deshwar neurodevelopmental syndrome (OMIM:621265, 1/5)
- EIF2AK3 (eukaryotic translation initiation factor 2 alpha kinase 3): Wolcott-Rallison syndrome (OMIM:226980)
- EIF4A3 (eukaryotic translation initiation factor 4A3): Richieri Costa-Pereira syndrome (OMIM:268305, occasional)
- FAT4 (FAT atypical cadherin 4): van Maldergem syndrome 2 (OMIM:615546, 1/1)
- GET4 (guided entry of tail-anchored proteins factor 4): congenital disorder of glycosylation, type IIy (OMIM:620200, 1/1)
- GNB2 (G protein subunit beta 2): neurodevelopmental disorder with hypotonia and dysmorphic facies (OMIM:619503, 1/12)
- GNPTAB (N-acetylglucosamine-1-phosphate transferase subunits alpha and beta): mucolipidosis type II (OMIM:252500, 3/12)
- IFIH1 (interferon induced with helicase C domain 1): Singleton-Merten syndrome 1 (OMIM:182250)
- KIF22 (kinesin family member 22): Spondyloepimetaphyseal dysplasia with joint laxity, leptodactylic type (ORPHA:93360, occasional)
- LMNB2 (lamin B2): microcephaly 27, primary, autosomal dominant (OMIM:619180, 1/5)
- NFIX (nuclear factor I X): 19p13.3 microduplication syndrome (ORPHA:447980, occasional)
- OSTM1 (osteoclastogenesis associated transmembrane protein 1): autosomal recessive osteopetrosis 5 (OMIM:259720, 1/3)
- PLOD1 (procollagen-lysine,2-oxoglutarate 5-dioxygenase 1): Kyphoscoliotic Ehlers-Danlos syndrome due to lysyl hydroxylase 1 deficiency (ORPHA:1900, occasional)
- RMP64 (ribonuclease MRP subunit p64): anauxetic dysplasia 3 (OMIM:618853, 1/5)
- SLC35A2 (solute carrier family 35 member A2): SLC35A2-CDG (ORPHA:356961, very rare)
- THOC2 (THO complex subunit 2): intellectual developmental disorder, X-linked, syndromic, Kumar type (OMIM:300957, 2/38)
- TONSL (tonsoku like, DNA repair protein): SPONASTRIME dysplasia (ORPHA:93357, occasional)
- TRAPPC12 (trafficking protein particle complex subunit 12): Early-onset progressive encephalopathy-hearing loss-pons hypoplasia-brain atrophy syndrome (ORPHA:500144, occasional)
- UNC13A (unc-13 homolog A): neurodevelopmental disorder with hypotonia, epilepsy, and absent speech (OMIM:621455, 1/1)
- ZNF407 (zinc finger protein 407): short stature, impaired intellectual development, microcephaly, hypotonia, and ocular anomalies (OMIM:619557, 1/2)

Genes in whose patients this phenotype was looked for and not seen (1):
- COL6A3 (collagen type VI alpha 3 chain): Ullrich congenital muscular dystrophy 1C (OMIM:620728, 0/5)

Phenotype: Hip subluxation
A partial dislocation of the hip joint, whereby the head of the femur is partially displaced from the socket.
Identifier: HP:0030043
Synonyms: Partial hip dislocation; Subluxation involving the hip joint
Parent terms: is a Abnormal hip joint morphology
